Set: efavirenz
Species: Homo sapiens
Database: Harmonizome dataset CTD Gene-Chemical Interactions
Link: http://ctdbase.org/detail.go?type=chem&acc=C098320
Set type: chemical
Association: gene-chemical associations by manual literature curation
Measurement: association by literature curation

Genes (22):
- MAP3K5 (mitogen-activated protein kinase kinase kinase 5)
- MAPK8 (mitogen-activated protein kinase 8)
- CCL2 (C-C motif chemokine ligand 2)
- TG (thyroglobulin)
- CXCL8 (C-X-C motif chemokine ligand 8)
- SLC5A5 (solute carrier family 5 member 5)
- CASP3 (caspase 3)
- BCL2L11 (BCL2 like 11)
- ALB (albumin)
- HGF (hepatocyte growth factor)
- TSHB (thyroid stimulating hormone subunit beta)
- CYP2B6 (cytochrome P450 family 2 subfamily B member 6)
- SERPINE1 (serpin family E member 1)
- CYP3A4 (cytochrome P450 family 3 subfamily A member 4)
- TPO (thyroid peroxidase)
- NR1I3 (nuclear receptor subfamily 1 group I member 3)
- ADIPOQ (adiponectin, C1Q and collagen domain containing)
- CYP2C9 (cytochrome P450 family 2 subfamily C member 9)
- CYP2C19 (cytochrome P450 family 2 subfamily C member 19)
- IL6 (interleukin 6)
- ABCB11 (ATP binding cassette subfamily B member 11)
- JUN (Jun proto-oncogene, AP-1 transcription factor subunit)
